Phenotype: sensitive to mevastatin
Species: Schizosaccharomyces pombe
Database: PomBase single-locus phenotype annotations
Description: A phenotype observed in the vegetative growth phase of the life cycle in which cells show increased sensitivity to mevastatin. Cells stop growing (and may die) at a concentration of mevastatin that allows wild type cells to grow.
Identifier: FYPO:0003857
Synonyms: hypersensitive to mevastatin; sensitive to compactin; sensitive to mevastatin during vegetative growth
Parent terms: is a increased sensitivity to chemical during vegetative growth

Genes whose perturbation gives this phenotype (1):
- pmd1 (leptomycin transmembrane transporter Pmd1): pmd1delta (deletion, cell growth assay) PMID:21340088
